Relations of Homo sapiens CXCR5 in curated interaction databases, through Pathway Commons

CXCR5 interacts with CCL16 (DIP) [PMID 11470772]; CCL3 (DIP) [PMID 9312096, 11470772]; CCL4 (DIP) [PMID 9312096]; CCL5 (DIP) [PMID 9312096]; CXCL13 (DIP/HPRD) [PMID 9463416, 9486651]; CXCR4 (IntAct/BioGRID) [PMID 23773523]; GHDC (IntAct) [PMID 26617989]; GNA11 (BioGRID) [PMID 23773523]; GNA13 (IntAct/BioGRID) [PMID 23773523]; GNAI2 (IntAct/BioGRID) [PMID 15251452, 23773523, 25241761]; GNAO1 (IntAct) [PMID 15251452]; GNAQ (IntAct) [PMID 15251452]; GNB3 (IntAct/BioGRID) [PMID 23773523]; GNG8 (IntAct/BioGRID) [PMID 23773523]; ROCK2 (IntAct) [PMID 30413785]; STAT3 (IntAct) [PMID 30413785].